Organism: Homo sapiens
Source: Enrichr library DSigDB
Set type: genes related to a drug: targets, kinase assay hits, perturbation signatures and literature links
Resource: http://tanlab.ucdenver.edu/DSigDB/DSigDBv1.0/

Genes (15):
- SLC6A3 (solute carrier family 6 member 3)
- TDP1 (tyrosyl-DNA phosphodiesterase 1)
- CYP3A4 (cytochrome P450 family 3 subfamily A member 4)
- KCNH2 (potassium voltage-gated channel subfamily H member 2)
- AR (androgen receptor)
- ABCB1 (ATP binding cassette subfamily B member 1)
- SLC6A4 (solute carrier family 6 member 4)
- UBE2N (ubiquitin conjugating enzyme E2 N)
- PPARD (peroxisome proliferator activated receptor delta)
- MDM4 (MDM4 regulator of p53)
- CYP19A1 (cytochrome P450 family 19 subfamily A member 1)
- MAP4K2 (mitogen-activated protein kinase kinase kinase kinase 2)
- MDM2 (MDM2 proto-oncogene)
- ATXN2 (ataxin 2)
- DRD1 (dopamine receptor D1)

Gene set: FLUOXETINE HYDROCHLORIDE TTD 00008072
